Parkinson's disease 17
Drosophila melanogaster, Alliance of Genome Resources disease annotations

A late-onset Parkinson disease that has material basis in heterozygous mutation in the VPS35 gene on chromosome 16q13.

Identifier: DOID:0060897
Synonyms: autosomal dominant Parkinson disease 17; PARK17; Parkinson disease 17; VPS35-RELATED CONDITION
Parent terms: is a autosomal dominant disease; is a late onset Parkinson's disease
Evidence codes: IEA electronic annotation

Associated genes (1):
- Vps35 (Vacuolar protein sorting 35): implicated via orthology, IEA based on VPS35 (Hsa), Vps35 (Mmu)
